Organism: Aspergillus nidulans FGSC A4
Source: Gene Ontology annotations
Aspect: biological process
Evidence codes: IEA electronic annotation

Genes annotated directly (1):
- ANIA_10338 (putative amino acid transporter): involved in, IEA

Further genes annotated to more specific terms (4):
ANIA_06782, ANIA_10172, ANIA_06118, ANIA_08785

GO term: L-glutamate import
The directed movement of L-glutamate, the L-enantiomer of the anion of 2-aminopentanedioic acid, into a cell or organelle.
Identifier: GO:0051938
Synonyms: L-glutamate uptake
Parent terms: is a dicarboxylic acid transport; is a acidic amino acid transport; is a L-amino acid transport
Child terms with annotated genes: L-glutamate transmembrane transport (5)
